GO term: histone methyltransferase binding
Species: Sus scrofa
Database: Gene Ontology annotations
Description: Binding to a histone methyltransferase enzyme.
Identifier: GO:1990226
Parent terms: is a enzyme binding
Aspect: molecular function
Evidence codes: IBA biological aspect of ancestor; IEA electronic annotation

Genes annotated directly (2):
- PRDM12 (PR/SET domain 12): enables, IBA; IEA
- RESF1 (retroelement silencing factor 1): enables, IBA

Genes annotated directly: enables, IEA (9):
CTNNB1, PRDM14, PHF1, PRDM4, LCOR, WIZ, CBX1, NOP56, PAXBP1
